Gene set: ncr3
Organism: Homo sapiens
Source: Harmonizome dataset GeneRIF Biological Term Annotations
Set type: biological term
Association: gene-biological term associations from literature-supported statements describing functions of genes
Measurement: association by literature curation
natural cytotoxicity triggering receptor 3. The protein encoded by this gene is a natural cytotoxicity receptor (NCR) that may aid NK cells in the lysis of tumor cells. The encoded protein interacts with CD3-zeta (CD247), a T-cell receptor. A single nucleotide polymorphism in the 5' untranslated region of this gene has been associated with mild malaria suceptibility. Three transcript variants encoding different isoforms have been found for this gene.[provided by RefSeq, May 2010] (NCBI Entrez Gene Database, 259197)

Genes (5):
- HDAC4 (histone deacetylase 4)
- HHIP (hedgehog interacting protein)
- NCR3 (natural cytotoxicity triggering receptor 3)
- RARB (retinoic acid receptor beta)
- LST1 (leukocyte specific transcript 1)
